# maxillary artery

Organism: Mus musculus
Source: Alliance of Genome Resources curated wild-type expression
Aspect: anatomical structure

Genes expressed here (1):
- Aldh1a2 (aldehyde dehydrogenase family 1, subfamily A2): (TS19, RNA in situ) PMID:9106168

Identifier: EMAPA:17311
Parent terms: is a artery
